Organism: Nakaseomyces glabratus CBS 138
Source: Gene Ontology annotations
Aspect: biological process
Evidence codes: IEA electronic annotation

Genes annotated directly (1):
- TIF6 (translation initiation factor 6): acts upstream of or within, IEA

GO term: cytosolic ribosome assembly
The aggregation, arrangement and bonding together of the large and small ribosomal subunits into a functional cytosolic ribosome. Distinct stages of this process take place first in the nucleolus, then in the nucleus and finally in the cytosol.
Identifier: GO:0042256
Synonyms: mature ribosome assembly
Parent terms: is a ribosome assembly
